Organism: Homo sapiens
Source: miEAA, miRPathDB GO Molecular function mature

microRNAs (2):
hsa-miR-3692-3p, hsa-miR-27a-3p

microRNA set: retinoic acid binding
